Organism: Saccharomyces cerevisiae S288C
Source: Gene Ontology annotations
Aspect: biological process
Evidence codes: IBA biological aspect of ancestor; IEA electronic annotation; IGI genetic interaction; IMP mutant phenotype; RCA reviewed computational analysis; TAS traceable author statement

Genes annotated directly (11):
- UGP1 (UTP glucose-1-phosphate uridylyltransferase): involved in, IGI with PGM1 PMID:9252577; IGI with PGM2 PMID:9252577; IMP PMID:9252577; IEA; 1 more
- GLG1 (glycogenin glucosyltransferase GLG1): involved in, IGI with GLG2 PMID:8524228; IEA; RCA
- GSY1: involved in, IMP PMID:1908457; IEA; IBA; RCA
- YHL012W (UTP--glucose-1-phosphate uridylyltransferase): involved in, RCA
- GLG2 (glycogenin glucosyltransferase GLG2): involved in, IGI with GLG1 PMID:8524228; IEA; RCA
- GLC3 (1,4-alpha-glucan branching enzyme): involved in, IMP PMID:1729600; IEA; IBA; RCA
- GDB1 (bifunctional 4-alpha-glucanotransferase/amylo-alpha-1,6-glucosidase): involved in, IEA
- GLC8 (PP1-complex regulatory subunit GLC8): involved in, TAS PMID:9584086
- PGM2 (phosphoglucomutase PGM2): involved in, IGI with UGP1 PMID:9252577; IGI with PGM1 PMID:9252577; IEA; RCA
- PGM1 (phosphoglucomutase PGM1): involved in, IGI with UGP1 PMID:9252577; IGI with PGM2 PMID:9252577; IEA; RCA
- GSY2: involved in, IMP PMID:1908457; IEA; IBA; RCA

GO term: glycogen biosynthetic process
The chemical reactions and pathways resulting in the formation of glycogen, a polydisperse, highly branched glucan composed of chains of D-glucose residues.
Identifier: GO:0005978
Synonyms: glycogen anabolism; glycogen biosynthesis; glycogen formation; glycogen synthesis
Parent terms: is a glycogen metabolic process; is a glucan biosynthetic process
